Cell type: Ascending Vasa Recta Endothelial Cell, kidney
Species: Homo sapiens
Database: Human Reference Atlas ASCT+B tables
Located in: Endothelium (non glomerular)
Organ: kidney
References: PMID:31249312, PMCID:PMC6597610; https://doi.org/10.1038/s41467-019-10861-2; https://doi.org/10.1101/2021.07.28.454201; https://doi.org/10.1038/s41586-020-2941-1; https://doi.org/10.1038/s41467-019-12872-5

Gene markers (4):
- DNASE1L3 (deoxyribonuclease 1L3)
- GPM6A (glycoprotein M6A)
- NR2F2 (nuclear receptor subfamily 2 group F member 2)
- PLVAP (plasmalemma vesicle associated protein)

Protein markers (1):
PECAM1
